GO term: glycosphingolipid catabolic process
Species: Xenopus tropicalis
Database: Gene Ontology annotations
Description: The chemical reactions and pathways resulting in the breakdown of glycosphingolipid, a compound with residues of sphingoid and at least one monosaccharide.
Identifier: GO:0046479
Synonyms: glycosphingolipid breakdown; glycosphingolipid catabolism; glycosphingolipid degradation
Parent terms: is a glycosphingolipid metabolic process; is a glycolipid catabolic process; is a sphingolipid catabolic process
Child terms with annotated genes: ganglioside catabolic process (10); glycosylceramide catabolic process (3)
Aspect: biological process
Evidence codes: IEA electronic annotation; ISS sequence or structural similarity

Genes annotated directly (3):
- ugcg (UDP-glucose ceramide glucosyltransferase): acts upstream of or within, ISS
- gla (galactosidase alpha): acts upstream of or within, IEA
- naga (N-acetylgalactosaminidase, alpha-): acts upstream of or within, IEA

Further genes annotated to more specific terms (13):
LOC108644461, LOC116409696, neu4, gba2, neu1, galc, glb1l, hexb, neu3.3, gba1, neu3.2, neu3, gm2a
